# mitochondrial fatty acid beta-oxidation multienzyme complex (GO:0016507)

Organism: Homo sapiens
Source: miEAA, GO Annotations indirect mature

microRNAs (42):
- hsa-let-7b-5p
- hsa-miR-1229-3p
- hsa-miR-124-3p
- hsa-miR-130a-3p
- hsa-miR-130b-3p
- hsa-miR-193b-3p
- hsa-miR-19a-3p
- hsa-miR-19b-3p
- hsa-miR-301a-3p
- hsa-miR-301b-3p
- hsa-miR-302a-3p
- hsa-miR-302b-3p
- hsa-miR-302c-3p
- hsa-miR-302d-3p
- hsa-miR-302e
- hsa-miR-3154
- hsa-miR-33a-5p
- hsa-miR-3666
- hsa-miR-372-3p
- hsa-miR-373-3p
- hsa-miR-421
- hsa-miR-4295
- hsa-miR-4493
- hsa-miR-454-3p
- hsa-miR-4708-3p
- hsa-miR-4717-5p
- hsa-miR-4720-3p
- hsa-miR-4753-5p
- hsa-miR-484
- hsa-miR-519a-3p
- hsa-miR-519b-3p
- hsa-miR-519c-3p
- hsa-miR-520a-3p
- hsa-miR-520b-3p
- hsa-miR-520c-3p
- hsa-miR-520d-3p
- hsa-miR-520e-3p
- hsa-miR-615-3p
- hsa-miR-633
- hsa-miR-877-3p
- hsa-miR-92a-3p
- hsa-miR-99a-5p
